Organism: Homo sapiens
Source: ChEA3, GTEx co-expression library
Content: the 300 genes whose expression follows the factor's most closely across GTEx samples

Co-expressed genes (300):
NGRN, SELENOW, NUDT3, IL17D, AKTIP, ZBTB47, ADCY2, ASB1, ACYP2, AMOT, HDDC2, TSR2, FAM219A, SOBP, GAREM2, SHISA4, TARS3, PPP1R3F, DCLK2, MTSS2, HINT3, ZNF358, DOK5, COA5, ATP1A2,
SNTA1, VAPB, GDF11, AGAP1, NACC2, COBL, SNRNP25, GDF1, CTNND2, COPS9, OLIG1, ZNF428, NPAS3, MAP4, PCDH9, PHACTR3, PINK1, PPP2CB, ANKRD40, IGIP, ITPK1, ERI3, NDRG2, BAALC, METRN,
BCAN, NDUFB8, NORAD, ZNF710-AS1, DTNA, RNF11, WDFY3-AS2, GCSH, ZSWIM9, RYR3, MOCS2, FAM181B, OLIG2, RABEP1, FAM168A, KIF1B, MT3, WSB2, PFN2, CSPG5, SERGEF, MEGF10, CDH20, RPRD1A, CDK12,
LOH12CR2, PAAF1, H2AZ2, NTPCR, CHST10, OSBPL1A, SMARCD3, MED29, KIF1C, FBXL17, SAP18, HSD11B1L, ZNF771, ARHGEF26-AS1, FBXW11, AKAP6, GPRC5B, DYNLL2, SNPH, TNR, KAT2B, MIR9-1HG, ENHO, DSCAM, HIPK2,
POU3F2, HHIPL1, PTBP1, LRRC4B, PLEKHB1, CCDC92, HDAC11, TUSC2, ANKRD46, FDX2, MAP3K10, HMX1, CDIP1, LHFPL3, C18orf32, GNAO1, BMERB1, CLIP2, MTURN, AQR, RAB40B, NKIRAS1, ZFHX4-AS1, POU3F3, VBP1,
CIPC, PEA15, SNN, FOXO4, C1orf122, SCD5, DNAAF9, TMEFF1, GET1, KCNIP1, ATPAF1, TTYH1, NDUFA5, CHST1, PTPN11, ZNF32, MAGI2, PALM, RBSN, ARNT2, MIR9-2HG, SIRT2, NCAM1, OTUD6B-AS1, ZCCHC24,
ALDH5A1, PPP2R2B, CADM2, LRP3, ADCYAP1R1, FAM107A, PSD2, ELFN2, C12orf76, TTC7B, FXYD7, FBXW4, NABP2, OBI1-AS1, GRID1, ASPHD1, THRA, CCDC106, TTL, STOX1, ZNF271P, PHYHIPL, UROS, RFTN2, ZCRB1,
DIPK1C, COLGALT2, B3GAT1, MRFAP1, HABP4, NLGN3, LRP1B, RNPEP, SEPTIN7, CD99L2, RNF208, NCS1, NKAIN4, OMG, PANTR1, TPPP, PCYT1B, SLC35F1, AMZ1, DLL3, B4GALT2, FBXO2, VXN, KCNJ10, CENPB,
GABARAPL2, RNF157, SLC25A18, HCFC1R1, FGF1, GPR37L1, MLC1, EPM2A, GPM6B, PTPRZ1, GABRG1, SLC48A1, CTNNA2, FEZ1, LIN7B, LIX1, ADORA1, TFPT, LINC02123, LINC00641, UBE2M, POLR3H, NDP, LYPD1, SMIM45,
RASL10A, DEAF1, HEPACAM, NTSR2, RTL6, POLR2F, SERP2, PAIP2B, CACNG7, TBC1D13, ADGRB1, NR2E1, ZNF217, TCEAL7, SFXN5, ZSCAN16-AS1, NRG3, PELI3, FGF13, CSAG1, C22orf39, LINC01114, SLC6A1, FSD1L, QKI,
ROM1, SCRG1, LINC01963, GRM3, UBE2D4, CASC15, AIFM3, ZER1, CDK2AP1, NCAM2, PACS2, SLC25A23, USP46, KIAA0408, LINC00320, ZNF423, FAM171B, NUDCD3, CASKIN1, ANKS1B, LSAMP, KIF1A, SLCO1A2, EVI5L, KLHL32,
TBCB, KIF5B, NENF, SOX2, PFDN1, HCN2, MORN4, LINC01285, RTL8C, YWHAE, STOML1, NF2, BRSK1, ASIC1, B3GALT1, WASF3, NIFK-AS1, LRRC4C, SMARCD2, MDGA2, MAPRE3, GNAZ, LINC00237, INSYN1, TP53INP2

Transcription factor: ZNF853 (zinc finger protein 853)
